Transcription factor: KLF12 (KLF transcription factor 12)
Species: Homo sapiens
Database: ChEA3, GTEx co-expression library
Content: the 300 genes whose expression follows the factor's most closely across GTEx samples

Co-expressed genes (300):
SGCB CPED1 TMEM47 MSRB3 CYP2U1 HDX ROCK1 FAM20B MPDZ PRKG1 MAPK13 KATNAL1 TBX18 NHSL3 FRY ZEB1 SEC23A PIGK GPC6 TWSG1 MSC-AS1 FAT4 F11R CALHM5 LTBP1
HTR1B SACK1F MBNL1 KDF1 HEY2 CLIC4 SPIN2B C5orf24 OVOL2 CC2D2A ADARB1 SACS COASY SPINT1-AS1 AKT3 ELMO3 AP1M2 ESD VAMP8 SSR4P1 BCAP31 LRCH3 SPEG ESRP1 MBD5
FERMT2 SSPN DDR1 CDS1 ANGPT1 SGCD DIP2C SH2D3A FLNA GRHL2 CDH1 NPR2 HDAC9 TMTC1 RASL12 TBXA2R SMIM10 EID1 RCAN2 TRPC1 TLN1 PPP1R12B DUSP19 TECR PCDHGA4
SPINT1 ATP8B2 PAK4 ZNF639 PDE3A RAB11A PRIMPOL MAGI2-AS3 ESRP2 CASP8AP2 ZC4H2 SACK1H HACD1 CZIB RAB23 ENOX2 DUS3L RASSF3 CSPG4 PCDHGB3 DACT3 ITGB1 APH1A GSTO2 RRAS
DNAJC13 TPM2 CHURC1 FCHSD2 PRRG2 CRB3 C1QTNF2 PTPRF NTF3 ARHGEF5 INPP5B LINC01600 SH3BGRL C1orf54 RSF1 DSTN MYO5B PCDHGA5 COQ4 RNF180 ARHGEF17 JAM3 TSTD3P A2M-AS1 TRAM2-AS1
COL8A1 PLN VCL ARL10 FOXC2 JPH2 CTNND1 LDLRAD2 RSRC1 LMOD1 NFYB METTL24 MAL2 EFR3A ZBTB10 ROR1 ARMCX1 ABCB10 CCDC102A ENAH TMSB15B LARGE2 STX2 SYDE1 RAB25
FOXL1 SCNN1A IRAG1 TNFSF12 RAP1A CALD1 SORBS1 MARVELD1 RUSC2 NXPH3 SGPL1 PPP1R14A ALDH1B1 SMARCA4 BMI1 TERF1 ACTA2 PRDM11 PGAP2 PPP1R12A COL14A1 THRB MCAM WTIP ZNF322
LPP BICDL2 MYL9 CNTLN MBNL1-AS1 DORIP1 TAGLN STAP2 PROM2 GALNT3 TMEM242 SCAMP2 TYSND1 PKD2 GGT6 PDE5A GRB7 PCDHB10 CDC42BPG ZNF501 CDCP1 PWWP2B ARHGEF19 AP1B1 SOCS5
MMP16 PCDHGA6 PCDHGA7 TRABD2B HOOK1 ARHGAP32 C1orf210 TNS1 ZNF362 SRSF9 ZFP82 ZNF354C NTRK3 SCAMP4 MYOCD FGF14 PABPC5 RBM47 C12orf75 ACVR1B ARHGEF25 LETR1 DIXDC1 NEXN CACNA1C
PLPP2 CBLC LINC00310 SNX18 PARD3B ITGBL1 PCDHGA1 SLC22A23 ZNF568 TIGD7 TSTD1 FN1 ZNF566 ILK DUOXA1 RAB9B DMD PHF19 MARK2 PCDHB9 PCDHGA2 SOBP KIF13A TYW3 STXBP4
HCCAT5 RASAL1 ZBED8 ZEB1-AS1 FKBP7 MRGPRF-AS1 CAMK2G IQANK1 CAVIN3 ZNF235 FBXL22 REEP4 DMPK AIDA AAMP PKP3 STK38L NEK7 CAMSAP3 ANXA6 PCDH7 MINK1 CXADR BAG2 INPP5A
GNPDA2 TCP11L1 AXL LAD1 ATRX ZNF527 EEF1AKMT1 IGSF9B RREB1 OSTM1 KLK11 ZSCAN26 RFXAP FILIP1L POGLUT2 ADAMTSL3 IFFO1 C1QTNF7 AKIP1 CAPZA2 HECTD2 PCDHGB2 ZFP1 BMPR1A GPR20
